Organism: Homo sapiens
Source: MSigDB C2, Enrichment Map gene sets

Genes (9):
- CPB2 (carboxypeptidase B2)
- F13A1 (coagulation factor XIII A chain)
- F2 (coagulation factor II, thrombin)
- F2R (coagulation factor II thrombin receptor)
- FGA (fibrinogen alpha chain)
- FGB (fibrinogen beta chain)
- PLAT (plasminogen activator, tissue type)
- PLG (plasminogen)
- SERPINB2 (serpin family B member 2)

Pathway: BIOCARTA_FIBRINOLYSIS_PATHWAY
